Organism: Drosophila melanogaster
Source: TFLink, small-scale evidence

Targets (2):
- aurA (aurora A): inferred by curator [ORegAnno]; chromatin immunoprecipitation assay,inferred by curator [GTRD,ORegAnno]; PMID 9001253, 26578589, 27924024; chromatin immunoprecipitation assay,inferred by curator [GTRD,ORegAnno]; inferred by curator [ORegAnno]; PMID 9001253, 26578589, 27924024
- ras (raspberry): DNase I footprinting,inferred by curator [ORegAnno,REDfly]; DNase I footprinting,chromatin immunoprecipitation assay,inferred by curator [GTRD,ORegAnno,REDfly]; PMID 20965965, 9819433, 26578589, 27924024

Transcription factor: BEAF-32 (Boundary element-associated factor of 32kD)
